# histone H3K37 methyltransferase activity

Organism: Schizosaccharomyces pombe
Source: Gene Ontology annotations
Aspect: molecular function
Evidence codes: IDA direct assay; IEA electronic annotation

Catalysis of the reaction: S-adenosyl-L-methionine + histone H3 L-lysine (position 37) = S-adenosyl-L-homocysteine + histone H3 N6-methyl-L-lysine (position 37). This reaction is the addition of a methyl group to the lysine residue at position 37 of the histone H3 protein.

Genes annotated directly (1):
- set7 (histone lysine methyltransferase Set7): enables, IDA (has input hht1) PMID:30773398; IDA (has input hht3) PMID:30773398; IDA (has input hht2) PMID:30773398; IEA

Identifier: GO:0062122
Synonyms: histone H3K37 methylase activity; histone lysine N-methyltransferase activity (H3-K37 specific); histone methyltransferase activity (H3-K37 specific); histone-H3K37 methyltransferase activity
Parent terms: is a protein-lysine N-methyltransferase activity; is a histone H3 methyltransferase activity
